Organism: Mus musculus
Source: miEAA, GO Annotations indirect mature

microRNAs (59):
- mmu-miR-134-5p
- mmu-miR-3473a
- mmu-let-7b-5p
- mmu-miR-344e-3p
- mmu-miR-210-3p
- mmu-miR-1195
- mmu-miR-129-2-3p
- mmu-miR-146a-5p
- mmu-miR-295-5p
- mmu-miR-3089-5p
- mmu-miR-703
- mmu-let-7a-5p
- mmu-miR-122-5p
- mmu-miR-23b-3p
- mmu-miR-3109-3p
- mmu-miR-124-3p
- mmu-miR-3064-5p
- mmu-miR-29b-1-5p
- mmu-miR-185-5p
- mmu-miR-196a-5p
- mmu-miR-106b-5p
- mmu-miR-882
- mmu-miR-742-3p
- mmu-miR-27a-5p
- mmu-miR-27a-3p
- mmu-miR-324-3p
- mmu-miR-10a-3p
- mmu-miR-3085-3p
- mmu-miR-20a-5p
- mmu-miR-200c-3p
- mmu-miR-17-5p
- mmu-miR-129-1-3p
- mmu-miR-5110
- mmu-miR-7a-5p
- mmu-miR-503-5p
- mmu-miR-291a-3p
- mmu-miR-1199-5p
- mmu-miR-410-3p
- mmu-miR-133a-5p
- mmu-miR-33-5p
- mmu-miR-3102-3p
- mmu-miR-181a-5p
- mmu-miR-155-5p
- mmu-miR-362-5p
- mmu-miR-344d-3p
- mmu-miR-380-3p
- mmu-miR-31-5p
- mmu-miR-15a-5p
- mmu-miR-340-5p
- mmu-miR-1a-3p
- mmu-miR-1943-5p
- mmu-miR-26a-5p
- mmu-miR-3093-5p
- mmu-miR-466f-3p
- mmu-miR-7b-5p
- mmu-miR-9-5p
- mmu-miR-294-5p
- mmu-miR-3087-3p
- mmu-miR-425-5p

microRNA set: pituitary gland development (GO:0021983)
